GO term: non-replicative DNA transposition
Species: Rattus norvegicus
Database: Gene Ontology annotations
Description: Process by which a transposable element is excised from the donor site and integrated at the target site without replication of the element. Also referred to as cut-and-paste transposition.
Identifier: GO:0098038
Synonyms: cut-and-paste transposition; non-replicative transposition, DNA-mediated
Parent terms: is a DNA transposition
Aspect: biological process
Evidence codes: IBA biological aspect of ancestor; IEA electronic annotation; ISO sequence orthology

Genes annotated directly (1):
- Pgbd5 (piggyBac transposable element derived 5): involved in, IEA; IBA; ISO
